Ammonia
Homo sapiens, Harmonizome dataset CTD Gene-Chemical Interactions

Link: http://ctdbase.org/detail.go?type=chem&acc=D000641
Set type: chemical
Association: gene-chemical associations by manual literature curation
Measurement: association by literature curation

Genes (34):
- PDE4A (phosphodiesterase 4A)
- SLC12A2 (solute carrier family 12 member 2)
- ATP1A2 (ATPase Na+/K+ transporting subunit alpha 2)
- SLC6A8 (solute carrier family 6 member 8)
- IL1B (interleukin 1 beta)
- GRM5 (glutamate metabotropic receptor 5)
- RHCG (Rh family C glycoprotein)
- RHBG (Rh family B glycoprotein)
- SRC (SRC proto-oncogene, non-receptor tyrosine kinase)
- NPPC (natriuretic peptide C)
- TNF (tumor necrosis factor)
- PRKG1 (protein kinase cGMP-dependent 1)
- GRM1 (glutamate metabotropic receptor 1)
- MPO (myeloperoxidase)
- OTC (ornithine transcarbamylase)
- SLC9A2 (solute carrier family 9 member A2)
- PRL (prolactin)
- NADSYN1 (NAD synthetase 1)
- PARP1 (poly(ADP-ribose) polymerase 1)
- MAP2 (microtubule associated protein 2)
- CASP3 (caspase 3)
- GATM (glycine amidinotransferase)
- RELA (RELA proto-oncogene, NF-kB subunit)
- GLS (glutaminase)
- AOC3 (amine oxidase copper containing 3)
- IL6 (interleukin 6)
- S100B (S100 calcium binding protein B)
- SLC9A4 (solute carrier family 9 member A4)
- NPR2 (natriuretic peptide receptor 2)
- GAMT (guanidinoacetate N-methyltransferase)
- GLUL (glutamate-ammonia ligase)
- HSPA1A (heat shock protein family A (Hsp70) member 1A)
- AGT (angiotensinogen)
- CTNNB1 (catenin beta 1)
